# hereditary spastic paraplegia 50

Organism: Mus musculus
Source: Alliance of Genome Resources disease annotations
Evidence codes: IEA electronic annotation

A hereditary spastic paraplegia that has material basis in mutation in the AP4M1 gene on chromosome 7q22.1.

Associated genes (1):
- Ap4m1 (adaptor-related protein complex AP-4, mu 1): implicated via orthology, IEA based on AP4M1 (Hsa)

Identifier: DOID:0110802
Synonyms: adaptor protein complex 4 deficiency; AP-4-associated hereditary spastic paraplegia; AP-4 deficiency syndrome; autosomal recessive spastic paraplegia 50; SPG50
Parent terms: is a autosomal recessive disease; is a spastic quadriplegic cerebral palsy; is a hereditary spastic paraplegia
